Organism: Homo sapiens
Source: DisGeNET, all sources
Class: Congenital Abnormality

Score 0.1 to 0.3 (2):
- DMC1 (DNA meiotic recombinase 1)
- NUPR1 (nuclear protein 1, transcriptional regulator)

Score below 0.1, mostly text-mined (80):
DAZ1, BRD2, DDX3Y, AZF1, NR0B1, DAZ2, AMH, APC, FASLG, CCND1, BCL2, DDR1, CASP3, CDK2, CFTR, CYP11A1, CYP17A1, CYP19A1, ETV5, FANCA, FGF5, FGF9, GAPDH, GJA1, GNRHR,
HSD3B2, HSPA2, HSPB1, HSPB2, IGF1, IL1RN, ING2, INHBB, INSL3, LRP6, CLDN11, PABPC3, PGAM1, PIK3CA, PIK3CB, PIK3CD, PIK3CG, PRPS2, WNK3, SNRNP70, TSPY1, NPHS2, USP9Y, RANBP3, CCNA1,
HSPB3, BPY2, CDY1, CDY2A, REC8, PLK4, HSPA4L, SIN3A, PABPC1, DKKL1, DDX4, LRRC8A, KNL1, ADGRG6, FANCM, ESX1, TEX101, SPATA9, SPATA16, SPMIP6, HSFY1, CYP2R1, SPATA17, HSFY2, CDY2B,
MIR133B, MIR202, RAD21L1, TSPY3, TSPY10

Disease: Congenital absence of germinal epithelium of testes
UMLS: C1384583
